# CCA tRNA nucleotidyltransferase activity

Organism: Canis lupus familiaris
Source: Gene Ontology annotations
Aspect: molecular function
Evidence codes: IEA electronic annotation

Catalysis of the reaction: a tRNA precursor + ATP + 2 CTP = a tRNA with a 3' CCA end + 3 diphosphate.

Genes annotated directly (1):
- TRNT1 (tRNA nucleotidyl transferase 1): enables, IEA

Identifier: GO:0004810
Parent terms: is a cytidylyltransferase activity; is a catalytic activity, acting on a tRNA
